Organism: Bos taurus
Source: Gene Ontology annotations
Aspect: biological process
Evidence codes: IEA electronic annotation

Genes annotated directly (1):
- AKAP12 (A-kinase anchoring protein 12): involved in, IEA

Further genes annotated to more specific terms (4):
DGKQ CD40 EGFR HSPB1

GO term: regulation of protein kinase C signaling
Any process that modulates the frequency, rate, or extent of a series of reactions, mediated by the intracellular serine/threonine kinase protein kinase C, which occurs as a result of a single trigger reaction or compound.
Identifier: GO:0090036
Parent terms: is a regulation of intracellular signal transduction
Regulates: regulates protein kinase C signaling
Child terms with annotated genes: positive regulation of protein kinase C signaling (3); negative regulation of protein kinase C signaling (1)
